Organism: Rattus norvegicus
Source: Rat Genome Database disease ontology annotations
Evidence codes: ISO sequence orthology; ISS sequence or structural similarity

Genes annotated directly (2):
- Pcdh15 (protocadherin related 15): ISO from ClinVar PMID:12588794
- Ush1g (USH1 protein network component sans): ISO from CTD; ISO from OMIM; ISO from ClinVar PMID:12588794; 1 more

Disease: Usher syndrome type 1G
An Usher syndrome type 1 that has material basis in caused by homozygous or compound heterozygous mutation in the USH1G gene on chromosome 17q25.
Identifier: DOID:0110834
Synonyms: USH1G; Usher syndrome type IG
Parent terms: is a Usher syndrome type 1
